Transcription factor: AGO1 (argonaute RISC component 1)
Organism: Homo sapiens
Source: TFLink, small- and large-scale evidence (part 1 of 3)

Targets (9773):
A1BG, AAAS, AACS, AADAT, AAGAB, AAMDC, AAMP, AANAT, AARS1, AARS2, AARSD1, AASDH, AATF, ABCA2, ABCA5, ABCA7, ABCB4, ABCB6, ABCB7, ABCB9, ABCC10, ABCC11, ABCC3, ABCC4, ABCC9,
ABCD1, ABCD3, ABCD4, ABCE1, ABCF1, ABCF2, ABCF3, ABCG5, ABCG8, ABHD1, ABHD10, ABHD12, ABHD14A, ABHD14A-ACY1, ABHD14B, ABHD16B, ABHD17A, ABHD18, ABHD4, ABHD5, ABHD8, ABI3, ABITRAM, ABL1, ABL2,
ABLIM3, ABR, ABRACL, ABRAXAS1, ABRAXAS2, ABT1, ABTB1, ABTB3, ACAA1, ACAA2, ACACA, ACAD10, ACAD11, ACAD8, ACAD9, ACADM, ACADS, ACADSB, ACADVL, ACAN, ACAP1, ACAP2, ACAP3, ACAT1, ACAT2,
ACBD3, ACBD4, ACBD5, ACBD7, ACE, ACER2, ACER3, ACHE, ACIN1, ACKR2, ACLY, ACO2, ACOT11, ACOT13, ACOT2, ACOT8, ACOT9, ACOX1, ACOX2, ACOX3, ACOXL, ACP1, ACP2, ACP4, ACP5,
ACP6, ACSBG1, ACSF2, ACSF3, ACSL1, ACSL4, ACSS2, ACSS3, ACTA1, ACTB, ACTG1, ACTL6A, ACTL6B, ACTL8, ACTMAP, ACTN1, ACTN3, ACTN4, ACTR10, ACTR1B, ACTR2, ACTR3, ACTR3B, ACTR3C, ACTR5,
ACTR8, ACVR1, ACVR2B, ACY1, ACY3, ACYP1, ACYP2, ADA, ADAD1, ADAD2, ADAM10, ADAM11, ADAM15, ADAM17, ADAM22, ADAM23, ADAM32, ADAM33, ADAM8, ADAM9, ADAMTS1, ADAMTS10, ADAMTS13, ADAMTS15, ADAMTS18,
ADAMTS2, ADAMTS3, ADAMTS7, ADAMTS9, ADAMTSL2, ADAMTSL4, ADAMTSL5, ADAP1, ADAP2, ADARB1, ADAT1, ADAT2, ADCK1, ADCK2, ADCK5, ADCY1, ADCY3, ADCY4, ADCY6, ADCY7, ADCY9, ADD1, ADD2, ADD3, ADGRA1,
ADGRA2, ADGRA3, ADGRB2, ADGRD1, ADGRE2, ADGRE5, ADGRF3, ADGRG1, ADGRG3, ADGRG6, ADGRL1, ADGRV1, ADH5, ADHFE1, ADI1, ADIPOR1, ADIPOR2, ADISSP, ADK, ADM5, ADNP, ADNP2, ADO, ADORA2A, ADPGK,
ADPRH, ADPRM, ADPRS, ADRA1A, ADRA2A, ADRA2B, ADRM1, ADSS1, ADSS2, AEBP1, AEBP2, AEN, AFAP1L2, AFDN, AFF1, AFF4, AFG2A, AFG3L2, AFMID, AFTPH, AGA, AGAP1, AGAP3, AGBL2, AGBL3,
AGBL4, AGBL5, AGER, AGFG2, AGGF1, AGK, AGL, AGMAT, AGO1, AGO2, AGO3, AGPAT1, AGPAT2, AGPAT3, AGPAT5, AGPS, AGRN, AGTPBP1, AGTR1, AGTRAP, AGXT2, AHCTF1, AHCY, AHDC1, AHI1,
AHNAK, AHNAK2, AHR, AHRR, AHSA2P, AIDA, AIFM1, AIFM2, AIFM3, AIG1, AIP, AIRE, AIRIM, AJM1, AJUBA, AK1, AK2, AK3, AK4, AK5, AK6, AK9, AKAIN1, AKAP1, AKAP10,
AKAP11, AKAP13, AKAP19, AKAP5, AKAP7, AKAP8, AKAP8L, AKAP9, AKIP1, AKIRIN1, AKNA, AKR1A1, AKR7A2, AKT1, AKT1S1, AKT2, AKTIP, ALAD, ALAS1, ALDH16A1, ALDH18A1, ALDH1B1, ALDH1L2, ALDH2, ALDH3A2,
ALDH3B1, ALDH3B2, ALDH4A1, ALDH7A1, ALDH9A1, ALDOA, ALDOC, ALG1, ALG10, ALG11, ALG12, ALG1L2, ALG2, ALG3, ALG5, ALG6, ALG8, ALG9, ALKAL1, ALKAL2, ALKBH1, ALKBH2, ALKBH3, ALKBH4, ALKBH6,
ALKBH7, ALKBH8, ALMS1, ALOX12, ALOX5, ALOXE3, ALYREF, AMACR, AMD1, AMDHD1, AMDHD2, AMFR, AMH, AMIGO2, AMIGO3, AMMECR1, AMMECR1L, AMN1, AMOTL2, AMPD3, AMT, AMZ1, ANAPC10, ANAPC11, ANAPC15,
ANAPC16, ANAPC2, ANAPC4, ANAPC5, ANG, ANGEL1, ANGPTL4, ANGPTL6, ANGPTL8, ANHX, ANK3, ANKAR, ANKDD1A, ANKDD1B, ANKEF1, ANKFY1, ANKHD1, ANKHD1-EIF4EBP3, ANKIB1, ANKLE1, ANKLE2, ANKMY1, ANKMY2, ANKRA2, ANKRD10,
ANKRD11, ANKRD12, ANKRD13B, ANKRD13D, ANKRD17, ANKRD18B, ANKRD23, ANKRD24, ANKRD27, ANKRD28, ANKRD31, ANKRD33B, ANKRD34B, ANKRD35, ANKRD36, ANKRD36C, ANKRD37, ANKRD39, ANKRD40, ANKRD44, ANKRD45, ANKRD46, ANKRD52, ANKRD53, ANKRD54,
ANKRD63, ANKRD65, ANKS1A, ANKS1B, ANKS3, ANKS6, ANKZF1, ANLN, ANO10, ANO3, ANO5, ANO6, ANO7, ANO8, ANO9, ANP32A, ANP32B, ANP32E, ANTKMT, ANTXR2, ANXA11, ANXA2, ANXA3, ANXA6, ANXA9,
AOPEP, AP1G1, AP1G2, AP1M1, AP1S2, AP1S3, AP2A1, AP2B1, AP2M1, AP2S1, AP3B1, AP3B2, AP3D1, AP3M1, AP3M2, AP4B1, AP4E1, AP4M1, AP4S1, AP5M1, AP5S1, AP5Z1, APAF1, APBA2, APBA3,
APBB2, APBB3, APCDD1L, APEX2, APH1A, APH1B, API5, APIP, APLF, APLN, APLP2, APMAP, APOB, APOBEC3D, APOC4, APOE, APOL2, APOLD1, APOM, APOO, APP, APPBP2, APPL1, APRT, APTX,
AQP4, AQR, ARAP1, ARAP2, ARB2A, ARC, ARCN1, ARF1, ARF3, ARF5, ARF6, ARFGAP1, ARFGAP2, ARFGAP3, ARFGEF2, ARFIP2, ARFRP1, ARG2, ARHGAP1, ARHGAP11A, ARHGAP11B, ARHGAP17, ARHGAP20, ARHGAP21, ARHGAP22,
ARHGAP23, ARHGAP25, ARHGAP27, ARHGAP28, ARHGAP29, ARHGAP32, ARHGAP33, ARHGAP39, ARHGAP4, ARHGAP40, ARHGAP42, ARHGAP45, ARHGAP5, ARHGAP8, ARHGAP9, ARHGDIA, ARHGDIG, ARHGEF1, ARHGEF10L, ARHGEF12, ARHGEF16, ARHGEF17, ARHGEF18, ARHGEF2, ARHGEF25,
ARHGEF28, ARHGEF3, ARHGEF37, ARHGEF39, ARHGEF4, ARHGEF40, ARHGEF6, ARHGEF7, ARID1A, ARID1B, ARID2, ARID3A, ARID3B, ARID3C, ARID4A, ARID4B, ARID5A, ARIH1, ARIH2OS, ARK2N, ARL1, ARL10, ARL13B, ARL14EP, ARL15,
ARL16, ARL2BP, ARL3, ARL4A, ARL4C, ARL4D, ARL6IP1, ARL6IP4, ARL6IP6, ARL8A, ARMC2, ARMC3, ARMC5, ARMC6, ARMC7, ARMC8, ARMC9, ARMH1, ARMH4, ARPC1A, ARPC1B, ARPC3, ARPC4, ARPC4-TTLL3, ARPC5,
ARPC5L, ARPIN, ARPIN-AP3S2, ARPP21, ARRB1, ARRB2, ARRDC1, ARRDC2, ARRDC3, ARRDC4, ARSG, ARSI, ARSJ, ARTN, ARV1, AS3MT, ASAH1, ASAH2B, ASAP1, ASAP2, ASAP3, ASB1, ASB13, ASB16, ASB3,
ASCC1, ASCC2, ASCC3, ASF1B, ASGR2, ASH1L, ASH2L, ASIC1, ASIC3, ASIC4, ASL, ASMTL, ASPDH, ASPG, ASPH, ASPHD1, ASPNAT, ASPSCR1, ASRGL1, ASS1, ASTE1, ASTN2, ASXL1, ASZ1, ATAD2,
ATAD2B, ATAD3A, ATAD3B, ATAD3C, ATAD5, ATAT1, ATCAY, ATE1, ATF1, ATF4, ATF5, ATF6B, ATF7IP2, ATG10, ATG101, ATG13, ATG14, ATG16L1, ATG16L2, ATG2A, ATG2B, ATG4B, ATG5, ATG7, ATG9A,
ATG9B, ATIC, ATL1, ATM, ATN1, ATOH1, ATOH8, ATOSA, ATOSB, ATP10D, ATP11B, ATP13A1, ATP13A2, ATP13A4, ATP1A1, ATP1B1, ATP23, ATP2A1, ATP2A2, ATP2A3, ATP2B1, ATP2B2, ATP2C1, ATP4A, ATP4B,
ATP5F1A, ATP5F1B, ATP5F1D, ATP5F1E, ATP5IF1, ATP5MC3, ATP5MJ, ATP5PD, ATP5PF, ATP6AP1, ATP6V0A1, ATP6V0A2, ATP6V0A4, ATP6V0B, ATP6V0C, ATP6V0D1, ATP6V0E1, ATP6V0E2, ATP6V1C2, ATP6V1D, ATP6V1E2, ATP6V1F, ATP6V1G1, ATP6V1H, ATP7B,
ATP8B1, ATP8B3, ATP8B4, ATP9A, ATP9B, ATPAF1, ATPAF2, ATR, ATRAID, ATRIP, ATRN, ATRX, ATXN1, ATXN1L, ATXN2, ATXN2L, ATXN3, ATXN7, ATXN7L3, AUNIP, AUP1, AURKA, AURKAIP1, AVP, AVPI1,
AVPR2, AXIN1, AXIN2, AXL, AZI2, AZIN1, AZU1, B2M, B3GALNT1, B3GALNT2, B3GALT4, B3GALT6, B3GAT3, B3GLCT, B3GNT4, B3GNT5, B3GNT8, B4GALNT1, B4GALNT4, B4GALT1, B4GALT2, B4GALT3, B4GALT4, B4GALT5, B4GALT6,
B4GALT7, B9D2, BABAM2, BACE2, BACH1, BACH2, BAD, BAG1, BAG2, BAG3, BAG5, BAG6, BAHCC1, BAHD1, BAIAP2, BAIAP2L1, BAIAP3, BANF1, BAP1, BAP18, BARHL1, BASP1, BATF3, BAX, BAZ1A,
BAZ1B, BAZ2A, BAZ2B, BBC3, BBIP1, BBLN, BBOF1, BBS1, BBS10, BBS12, BBS2, BBX, BCAM, BCAN, BCAP31, BCAR1, BCAR3, BCAS1, BCAS3, BCAT1, BCAT2, BCCIP, BCKDHA, BCKDK, BCL10,
BCL11A, BCL11B, BCL2, BCL2L1, BCL2L12, BCL2L13, BCL6, BCL7A, BCL7B, BCL7C, BCL9, BCL9L, BCLAF1, BCOR, BCORL1, BCR, BCS1L, BDNF, BEAN1, BECN1, BEND3, BEND5, BEND6, BEST3, BET1,
BEX4, BFAR, BGLAP, BHLHA15, BHLHE40, BHLHE41, BHMT, BICD1, BICD2, BICDL1, BICRA, BIRC2, BIRC3, BIRC5, BIRC6, BIVM, BKGD, BLCAP, BLM, BLMH, BLOC1S2, BLOC1S3, BLOC1S5, BLOC1S5-TXNDC5, BLTP2,
BMAL1, BMERB1, BMF, BMI1, BMP2K, BMP4, BMP7, BNIP1, BNIP2, BNIP3L, BOD1, BOD1L1, BOLA1, BOLA3, BOP1, BORA, BORCS7, BORCS7-ASMT, BORCS8, BPHL, BPIFB2, BPIFB4, BPTF, BRAF, BRAP,
BRAT1, BRCC3, BRD2, BRD3, BRD3OS, BRD4, BRF1, BRF2, BRI3, BRICD5, BRIP1, BRIX1, BRME1, BRMS1, BRMS1L, BROX, BRPF1, BRPF3, BRSK1, BRSK2, BRWD1, BSCL2, BSN, BTAF1, BTBD1,
BTBD10, BTBD19, BTBD2, BTBD3, BTBD9, BTF3, BTF3L4, BTG1, BTG3, BTRC, BUB1, BUB1B, BUD13, BUD23, BUD31, BYSL, BZW1, BZW2, C10orf143, C11orf68, C11orf91, C11orf96, C11orf97, C11orf98, C12orf57,
C12orf60, C12orf76, C14orf119, C14orf93, C15orf61, C15orf62, C16orf46, C16orf86, C16orf89, C16orf95, C17orf58, C17orf67, C17orf75, C18orf21, C18orf32, C18orf54, C19orf25, C19orf33, C19orf38, C19orf44, C19orf47, C19orf48P, C19orf53, C19orf67, C19orf73,
C19orf81, C1D, C1GALT1, C1GALT1C1, C1GALT1C1L, C1orf105, C1orf122, C1orf146, C1orf159, C1orf167, C1orf174, C1orf198, C1orf21, C1orf210, C1orf35, C1orf52, C1orf53, C1orf56, C1orf74, C1QBP, C1QTNF1, C1QTNF12, C1QTNF6, C1RL, C2,
C20orf204, C21orf58, C21orf91, C22orf23, C22orf39, C2CD2, C2CD2L, C2CD3, C2orf15, C2orf42, C2orf68, C2orf72, C2orf81, C2orf92, C3, C3orf18, C3orf38, C3orf49, C3orf80, C4orf33, C4orf36, C4orf46, C5orf15, C5orf22, C5orf24,
C5orf47, C5orf52, C6orf136, C6orf141, C6orf47, C6orf62, C7orf25, C8G, C8orf76, C8orf82, C8orf88, C9orf85, CA10, CA11, CA12, CA14, CA2, CA4, CA5B, CA8, CA9, CAAP1, CAB39, CAB39L, CABIN1,
CABLES1, CABLES2, CABP1, CABYR, CACFD1, CACNA1B, CACNA1D, CACNA1G, CACNA1H, CACNA1I, CACNA2D4, CACNB1, CACNB2, CACNB3, CACNB4, CACNG2, CACTIN, CACUL1, CACYBP, CADM1, CADM2, CADM4, CADPS, CALB1, CALB2,
CALCA, CALD1, CALHM2, CALHM6, CALM1, CALM2, CALM3, CALML4, CALR, CALR3, CAMK1, CAMK1D, CAMK2A, CAMK2D, CAMK2G, CAMK2N1, CAMK2N2, CAMK4, CAMKK1, CAMKK2, CAMKMT, CAMKV, CAMLG, CAMSAP1, CAMSAP2,
CAMSAP3, CAMTA1, CAMTA2, CANT1, CANX, CAP1, CAP2, CAPG, CAPN1, CAPN10, CAPN12, CAPN14, CAPN15, CAPN2, CAPN3, CAPN5, CAPN7, CAPNS1, CAPRIN1, CAPRIN2, CAPS, CAPS2, CAPZA1, CAPZA2, CAPZB,
CARD14, CARD19, CARD9, CARHSP1, CARM1, CARMIL1, CARMIL2, CARMIL3, CARNMT1, CARS1, CARS2, CASC3, CASK, CASKIN2, CASP2, CASP3, CASP6, CASP7, CASP9, CAST, CASTOR1, CASTOR3P, CASZ1, CAT, CATSPER1,
CATSPERD, CATSPERE, CATSPERG, CATSPERQ, CATSPERT, CATSPERZ, CAV1, CAV2, CBARP, CBFA2T2, CBFA2T3, CBFB, CBL, CBLC, CBLN1, CBLN2, CBLN3, CBX2, CBX3, CBX5, CBX6, CBX7, CBX8, CBY1, CC2D1A,
CC2D1B, CCAR2, CCBE1, CCDC102A, CCDC102B, CCDC106, CCDC107, CCDC110, CCDC112, CCDC117, CCDC12, CCDC121, CCDC124, CCDC125, CCDC126, CCDC127, CCDC13, CCDC136, CCDC137, CCDC138, CCDC142, CCDC144A, CCDC146, CCDC148, CCDC15,
CCDC150, CCDC154, CCDC157, CCDC159, CCDC17, CCDC170, CCDC18, CCDC181, CCDC183, CCDC186, CCDC187, CCDC191, CCDC194, CCDC24, CCDC25, CCDC28A, CCDC28A-AS1, CCDC28B, CCDC30, CCDC34, CCDC38, CCDC39, CCDC40, CCDC42, CCDC43,
CCDC47, CCDC51, CCDC57, CCDC6, CCDC61, CCDC62, CCDC63, CCDC66, CCDC7, CCDC71, CCDC77, CCDC78, CCDC82, CCDC85A, CCDC85C, CCDC88A, CCDC88B, CCDC88C, CCDC9, CCDC90B, CCDC91, CCDC92, CCDC97, CCDC9B, CCER2,
CCHCR1, CCM2L, CCN1, CCNA1, CCNB1, CCNB2, CCNC, CCND1, CCND2, CCND3, CCNDBP1, CCNE1, CCNE2, CCNF, CCNH, CCNJ, CCNJL, CCNL1, CCNL2, CCNP, CCNYL1, CCP110, CCPG1, CCR10, CCSAP,
CCT2, CCT3, CCT4, CCT6A, CCT6B, CCT7, CCT8, CD109, CD151, CD164, CD19, CD22, CD24, CD248, CD274, CD276, CD2AP, CD2BP2, CD300LD, CD300LG, CD320, CD37, CD40, CD47, CD55,
CD6, CD63, CD68, CD70, CD72, CD81, CD82, CD8A, CD9, CD93, CD99, CD99L2, CDA, CDAN1, CDC14A, CDC16, CDC20, CDC25B, CDC25C, CDC27, CDC34, CDC37, CDC37L1, CDC40, CDC42,
CDC42BPA, CDC42BPB, CDC42BPG, CDC42EP1, CDC42EP2, CDC42SE1, CDC45, CDC50A, CDC6, CDC7, CDCA2, CDCA4, CDCA5, CDCA7L, CDH1, CDH10, CDH11, CDH18, CDH2, CDH22, CDH24, CDH26, CDH5, CDH6, CDHR2,
CDHR3, CDHR5, CDIN1, CDIP1, CDIPT, CDK10, CDK11A, CDK11B, CDK13, CDK16, CDK17, CDK18, CDK19, CDK2, CDK20, CDK2AP1, CDK2AP2, CDK3, CDK4, CDK5, CDK5R1, CDK5RAP1, CDK5RAP2, CDK5RAP3, CDK6,
CDK7, CDK8, CDK9, CDKL1, CDKL3, CDKN1B, CDKN1C, CDKN2A, CDKN2AIP, CDKN2C, CDKN2D, CDKN3, CDNF, CDO1, CDR2, CDR2L, CDS1, CDS2, CDT1, CDYL, CEACAM7, CEBPA, CEBPB, CEBPG, CEBPZ,
CEBPZOS, CECR2, CELF1, CELF3, CELF4, CELF6, CELSR3, CEMIP2, CEMP1, CENATAC, CEND1, CENPA, CENPB, CENPBD1P, CENPC, CENPE, CENPF, CENPH, CENPL, CENPN, CENPO, CENPP, CENPQ, CENPS, CENPS-CORT,
CENPT, CENPU, CENPV, CENPW, CENPX, CEP104, CEP112, CEP120, CEP126, CEP128, CEP131, CEP135, CEP15, CEP164, CEP170, CEP170B, CEP19, CEP192, CEP20, CEP250, CEP295, CEP295NL, CEP350, CEP41, CEP43,
CEP44, CEP55, CEP57L1, CEP68, CEP70, CEP72, CEP76, CEP78, CEP83, CEP89, CEP95, CEPT1, CERCAM, CERK, CERS1, CERS6, CES2, CETN2, CETP, CFAP119, CFAP144, CFAP161, CFAP20, CFAP206, CFAP20DC,
CFAP210, CFAP251, CFAP276, CFAP298, CFAP298-TCP10L, CFAP300, CFAP36, CFAP410, CFAP418, CFAP44, CFAP52, CFAP53, CFAP54, CFAP57, CFAP58, CFAP61, CFAP68, CFAP69, CFAP73, CFAP74, CFAP91, CFAP96, CFB, CFL1, CFL2,
CGB1, CGB7, CGGBP1, CGNL1, CGRRF1, CH25H, CHAC2, CHAF1A, CHAF1B, CHCHD1, CHCHD10, CHCHD3, CHCHD5, CHCHD6, CHCT1, CHD1, CHD2, CHD4, CHD5, CHD6, CHD7, CHD8, CHD9, CHDH, CHEK1,
CHEK2, CHERP, CHFR, CHGA, CHGB, CHID1, CHIT1, CHKA, CHLSN, CHML, CHMP1A, CHMP1B, CHMP2A, CHMP2B, CHMP3, CHMP4A, CHMP4B, CHMP4C, CHMP5, CHMP6, CHODL, CHP1, CHP2, CHPF, CHPF2,
CHPT1, CHRAC1, CHRD, CHRM4, CHRNA2, CHRNA3, CHRNA7, CHRNB1, CHRNB2, CHRNB4, CHST10, CHST11, CHST12, CHST5, CHST7, CHSY3, CHTF18, CHTF8, CHTOP, CIAO3, CIAPIN1, CIART, CIB1, CIB2, CIBAR1,
CIC, CIDEB, CILK1, CILP2, CIMAP1B, CIMAP1D, CIMAP2, CIMAP3, CIMIP1, CIMIP2A, CIMIP5, CINP, CIP2A, CIPC, CIRBP, CIRSR, CISD3, CIT, CITED1, CITED4, CIZ1, CKAP2, CKAP5, CKB, CKLF,
CKLF-CMTM1, CKM, CKS2, CLASP1, CLASP2, CLASRP, CLBA1, CLCC1, CLCF1, CLCN2, CLCN3, CLCN5, CLCN7, CLDN1, CLDN11, CLDN16, CLDN23, CLDN25, CLDN6, CLDN7, CLDND1, CLDND2, CLHC1, CLIC1, CLIC3,
CLIC4, CLIC5, CLINT1, CLIP3, CLK2, CLK3, CLMB, CLMN, CLN3, CLN5, CLN6, CLN8, CLOCK, CLP1, CLPB, CLPP, CLPSL1, CLPTM1L, CLPX, CLSTN3, CLTA, CLTB, CLTC, CLTCL1, CLU,
CLUH, CLUL1, CLYBL, CMAS, CMBL, CMC2, CMIP, CMSS1, CMTM4, CMTM5, CMTR1, CMTR2, CMYA5, CNDP2, CNEP1R1, CNIH1, CNIH2, CNKSR1, CNN1, CNN2, CNNM2, CNNM3, CNOT1, CNOT10, CNOT12,
CNOT2, CNOT3, CNOT4, CNOT6L, CNOT7, CNOT8, CNOT9, CNP, CNPPD1, CNPY1, CNPY2, CNPY4, CNRIP1, CNTD1, CNTLN, CNTNAP1, CNTNAP2, CNTRL, COA1, COA3, COA4, COA6, COA7, COA8, COASY,
COBL, COBLL1, COCH, COG1, COG2, COG3, COG4, COG5, COG6, COG7, COIL, COL11A2, COL12A1, COL13A1, COL16A1, COL18A1, COL19A1, COL1A1, COL20A1, COL21A1, COL26A1, COL27A1, COL4A3, COL4A4, COL6A2,
COL6A3, COL7A1, COL8A1, COL9A2, COMMD1, COMMD2, COMMD4, COMMD5, COMMD6, COMMD7, COMMD8, COMMD9, COMT, COMTD1, COPA, COPB1, COPB2, COPE, COPG1, COPG2, COPRS, COPS3, COPS5, COPS6, COPS7A,
COPS7B, COPS8, COPS9, COPZ1, COPZ2, COQ10A, COQ2, COQ3, COQ4, COQ5, COQ6, COQ7, COQ8A, COQ8B, COQ9, CORIN, CORO1A, CORO1B, CORO1C, CORO2A, CORO6, CORO7, CORO7-PAM16, COTL1, COX14,
COX17, COX19, COX20, COX4I1, COX4I2, COX5A, COX5B, COX6A2, COX6B1, COX6B2, COX7A1, COXFA4, COXFA4L3, CPA1, CPAMD8, CPEB4, CPLANE2, CPLX1, CPLX2, CPM, CPN1, CPNE1, CPNE2, CPNE7, CPNE8,
CPPED1, CPQ, CPSF1, CPSF2, CPSF3, CPSF4, CPSF4L, CPSF6, CPSF7, CPT1A, CPT1C, CPT2, CPZ, CR1, CR2, CRABP2, CRACD, CRACR2A, CRAMP1, CRAT, CRB2, CRB3, CRCP, CREB1, CREB3L4,
CREBL2, CREBRF, CREBZF, CREG2, CRELD1, CRHR1, CRIM1, CRIP2, CRIP3, CRIPT, CRISPLD1, CRISPLD2, CRK, CRLF1, CRLF3, CRLS1, CRNKL1, CROCC, CROCC2, CROT, CRPPA, CRTAP, CRTC1, CRTC2, CRTC3,
CRY2, CRYBA2, CRYBG1, CRYBG2, CRYBG3, CRYGD, CRYM, CRYZ, CRYZL1, CS, CSAD, CSDC2, CSDE1, CSF3R, CSGALNACT1, CSKMT, CSMD2, CSNK1D, CSNK1E, CSNK1G1, CSNK1G2, CSNK1G3, CSNK2A1, CSNK2A2, CSNK2B,
CSPG4, CSRNP2, CSRP1, CSRP2, CSTF1, CSTF2, CSTF3, CSTPP1, CT62, CT83, CTBP1, CTBS, CTC1, CTCF, CTCFL, CTDNEP1, CTDSP1, CTDSP2, CTDSPL, CTF1, CTH, CTHRC1, CTIF, CTNNA2, CTNNAL1,
CTNNB1, CTNNBIP1, CTNNBL1, CTNND2, CTR9, CTRC, CTSA, CTSB, CTSC, CTSD, CTSH, CTSV, CTSW, CTTN, CTTNBP2, CTTNBP2NL, CTU2, CTXN1, CUEDC1, CUEDC2, CUL1, CUL2, CUL3, CUL4A, CUL5,
CUL7, CUL9, CUTA, CUX1, CWC22, CWC25, CXADR, CXCL1, CXCL11, CXCL2, CXCL3, CXCL6, CXorf38, CXorf58, CXXC1, CXXC5, CYB561, CYB561A3, CYB561D2, CYB5A, CYB5B, CYB5D1, CYB5D2, CYB5R1, CYB5R3,
CYB5R4, CYB5R5, CYBA, CYBC1, CYBRD1, CYC1, CYFIP1, CYFIP2, CYP1A1, CYP21A2, CYP26A1, CYP26B1, CYP27A1, CYP27B1, CYP2D6, CYP2D7, CYP2E1, CYP2S1, CYP39A1, CYP46A1, CYP4F11, CYP51A1, CYREN, CYRIB, CYS1,
CYSRT1, CYTH1, CYTH2, CYTH3, CYTH4, CZIB, D2HGDH, DAAM1, DAAM2, DAB1, DAB2IP, DACT1, DAD1, DAG1, DAGLA, DALRD3, DAO, DAP, DAP3, DAPK1, DAPK3, DARS1, DARS2, DAW1, DAXX,
DAZAP1, DAZAP2, DAZL, DBN1, DBNDD1, DBNDD2, DBP, DBR1, DCAF11, DCAF12, DCAF13, DCAF15, DCAF17, DCAF4, DCAF5, DCAF6, DCAF7, DCAKD, DCBLD1, DCBLD2, DCDC2, DCHS2, DCK, DCLRE1B, DCLRE1C,
DCP1A, DCP1B, DCP2, DCPS, DCTD, DCTN1, DCTN2, DCTN4, DCTN5, DCTN6, DCTPP1, DCUN1D2, DCUN1D3, DCUN1D4, DCUN1D5, DCXR, DDAH1, DDAH2, DDB1, DDB2, DDHD2, DDI2, DDIT3, DDN, DDR1,
DDX1, DDX11, DDX17, DDX18, DDX19A, DDX19B, DDX20, DDX21, DDX23, DDX24, DDX27, DDX31, DDX39A, DDX39B, DDX3X, DDX41, DDX42, DDX46, DDX47, DDX49, DDX5, DDX50, DDX51, DDX52, DDX54,
DDX55, DDX56, DDX59, DDX6, DDX60L, DEAF1, DECR1, DECR2, DEDD, DEDD2, DEF6, DEF8, DELE1, DENND10, DENND1B, DENND1C, DENND2A, DENND2B, DENND2D, DENND3, DENND4B, DENND4C, DENND5A, DENND5B, DENND6A,
DENND6B, DENR, DEPDC1, DEPDC1B, DEPDC4, DEPDC5, DEPDC7, DERL1, DERL2, DERPC, DET1, DEXI, DFFA, DFFB, DGAT1, DGAT2, DGCR2, DGCR8, DGKA, DGKD, DGKE, DGKH, DGKI, DGKQ, DGKZ,
DGLUCY, DGUOK, DHCR24, DHCR7, DHDDS, DHDH, DHFR, DHODH, DHPS, DHRS1, DHRS11, DHRS12, DHRS13, DHRS2, DHRS3, DHRS4, DHRS4L2, DHRS7, DHRSX, DHTKD1, DHX15, DHX29, DHX30, DHX32, DHX33,
DHX34, DHX36, DHX37, DHX40, DHX58, DHX8, DHX9, DIABLO, DIAPH1, DIAPH2, DIAPH3, DICER1, DIMT1, DIP2A, DIPK1A, DIPK1B, DIPK1C, DIPK2A, DIRAS1, DIRAS3, DIS3, DIS3L, DIS3L2, DISC1, DISP2,
DISP3, DIXDC1, DKK1, DKKL1, DLAT, DLC1, DLD, DLEC1, DLEU1, DLG1, DLG3, DLG4, DLG5, DLGAP3, DLGAP4, DLGAP5, DLK1, DLK2, DLL1, DLL3, DLST, DLX1, DLX4, DLX6, DMAC2,
DMAP1, DMKN, DMPK, DMRT1, DMRTA1, DMRTB1, DMTF1, DMTN, DMXL1, DNA2, DNAAF10, DNAAF19, DNAAF3, DNAAF5, DNAAF9, DNAH10, DNAH14, DNAH17, DNAH3, DNAH7, DNAI1, DNAI4, DNAI7, DNAJA1, DNAJA2,
DNAJA3, DNAJB1, DNAJB11, DNAJB12, DNAJB14, DNAJB2, DNAJB4, DNAJB6, DNAJC1, DNAJC10, DNAJC14, DNAJC17, DNAJC18, DNAJC19, DNAJC2, DNAJC21, DNAJC24, DNAJC27, DNAJC3, DNAJC4, DNAJC5, DNAJC5B, DNAJC7, DNAL1, DNASE1,
DNASE1L1, DNASE1L2, DNASE2, DND1, DNER, DNLZ, DNM1, DNM1L, DNM2, DNMT1, DNMT3A, DNMT3B, DNPEP, DNPH1, DNTTIP1, DNTTIP2, DOC2A, DOCK2, DOCK3, DOCK4, DOCK6, DOCK7, DOCK8, DOHH, DOK1,
DOK3, DOK4, DOK5, DOK7, DONSON, DOP1A, DOP1B, DORIP1, DOT1L, DPAGT1, DPCD, DPEP1, DPF1, DPF2, DPF3, DPH1, DPH2, DPH5, DPH6, DPH7, DPM2, DPP3, DPP4, DPP6, DPP7,
DPP8, DPP9, DPY19L1, DPY19L2, DPY19L3, DPY19L4, DPY30, DPYSL2, DPYSL4, DRAM1, DRAM2, DRAP1, DRAXIN, DRC1, DRC10, DRC4, DRC5, DRC8, DRC9, DRD4, DRG1, DRG2, DROSHA, DSE, DSG2,
DSN1, DST, DTD1, DTL, DTNA, DTNB, DTWD1, DTWD2, DTX1, DTX3, DTX4, DTYMK, DUOX1, DUS1L, DUS3L, DUS4L, DUSP1, DUSP10, DUSP11, DUSP13B, DUSP14, DUSP15, DUSP18, DUSP22, DUSP23,
DUSP28, DUSP3, DUSP6, DUSP7, DUSP8, DUSP9, DUT, DVL1, DVL2, DVL3, DXO, DYDC1, DYM, DYNC1I1, DYNC1I2, DYNC1LI1, DYNC2H1, DYNC2I1, DYNC2I2, DYNC2LI1, DYNLL1, DYNLL2, DYNLRB2, DYNLT1, DYNLT2B,
DYNLT3, DYRK1A, DYRK1B, DYRK3, DYRK4, DZIP1L, DZIP3, E2F1, E2F3, E2F5, E2F6, E4F1, EAF2, EBAG9, EBF1, EBF2, EBF4, EBI3, EBNA1BP2, ECD, ECE1, ECE2, ECEL1, ECH1, ECHDC1,
ECHDC2, ECHDC3, ECI1, ECSIT, EDA, EDARADD, EDC3, EDC4, EDEM1, EDEM2, EDF1, EDN2, EDN3, EEA1, EEF1A1, EEF1A2, EEF1AKMT2, EEF1AKMT3, EEF1AKMT4, EEF1AKMT4-ECE2, EEF1D, EEF1E1, EEF1G, EEF2, EEF2K,
EEF2KMT, EEFSEC, EFCAB11, EFCAB12, EFCAB13, EFCAB14, EFCAB3, EFCAB5, EFCAB7, EFEMP2, EFHC1, EFHD1, EFL1, EFNA2, EFNA3, EFNA4, EFNB3, EFR3B, EFS, EFTUD2, EGFL7, EGFL8, EGFR, EGLN2, EGLN3,
EGR2, EGR4, EHBP1, EHBP1L1, EHD1, EHD2, EHD3, EHHADH, EHMT1, EHMT2, EI24, EID2B, EIF1, EIF1AD, EIF1AX, EIF1B, EIF2A, EIF2AK4, EIF2B1, EIF2B2, EIF2B3, EIF2B4, EIF2B5, EIF2D, EIF2S1,
EIF2S2, EIF3B, EIF3D, EIF3F, EIF3G, EIF3H, EIF3J, EIF3K, EIF3L, EIF3M, EIF4A1, EIF4A2, EIF4E, EIF4E1B, EIF4E2, EIF4EBP2, EIF4EBP3, EIF4ENIF1, EIF4G1, EIF4G2, EIF4G3, EIF4H, EIF5A, EIF5B, EIF6,
ELAC1, ELAC2, ELANE, ELAPOR1, ELAVL1, ELAVL3, ELF1, ELF2, ELF4, ELK1, ELL, ELL2, ELL3, ELMO3, ELMOD2, ELN, ELOB, ELOC, ELOF1, ELOVL1, ELOVL2, ELOVL3, ELOVL5, ELOVL7, ELP1,
ELP3, ELP5, ELP6, EMC10, EMC2, EMC3, EMC4, EMC7, EMC8, EMD, EME1, EME2, EMID1, EMILIN1, EMILIN2, EML1, EML2, EML3, EML4, EMP2, EMX1, EN1, ENC1, ENDOD1, ENDOG,
ENDOV, ENG, ENKD1, ENO1, ENO2, ENO3, ENOX2, ENPP1, ENPP3, ENPP5, ENPP7, ENSA, ENTPD2, ENTPD3, ENTPD5, ENTPD6, ENTPD7, ENTPD8, ENTR1, ENTREP3, EOGT, EOLA2, EOMES, EP300, EP400,
EP400P1, EPAS1, EPB41L1, EPB41L2, EPB41L4B, EPB41L5, EPC2, EPG5, EPHA1, EPHA10, EPHA2, EPHA6, EPHA7, EPHB1, EPHB3, EPHB4, EPHX1, EPHX2, EPHX3, EPHX4, EPM2A, EPM2AIP1, EPN1, EPN2, EPN3,
EPO, EPOP, EPOR, EPPK1, EPRS1, EPS15, EPS15L1, EPS8L1, EPS8L2, EPS8L3, EPSTI1, ERAL1, ERAP1, ERBB2, ERBIN, ERC1, ERCC1, ERCC2, ERCC3, ERCC5, ERCC6L2, ERCC8, ERF, ERFE, ERG28,
ERH, ERI1, ERI2, ERICH1, ERICH5, ERICH6, ERLIN1, ERLIN2, ERLN, ERMAP, ERN1, ERN2, ERO1B, ERP29, ERRFI1, ERVK3-1, ESAM, ESCO1, ESCO2, ESF1, ESPL1, ESPN, ESPNL, ESR1, ESRP1,
ESRRA, ESS2, ESYT1, ESYT2, ESYT3, ETF1, ETFA, ETFB, ETFDH, ETFRF1, ETHE1, ETNK1, ETNK2, ETNPPL, ETS1, ETS2, ETV2, ETV3, ETV4, ETV5, ETV6, EVA1A, EVA1B, EVC, EVI5L,
EVL, EVPL, EVPLL, EWSR1, EXD1, EXD2, EXD3, EXO1, EXOC2, EXOC3, EXOC3L4, EXOC5, EXOC6, EXOC7, EXOG, EXOSC10, EXOSC3, EXOSC4, EXOSC5, EXOSC6, EXOSC7, EXOSC8, EXT1, EXT2, EXTL1,
EXTL3, EYA3, EYA4, EZH2, EZR, F12, F2R, F7, FAABTP, FAAP100, FAAP20, FAAP24, FABP3, FADD, FADS1, FADS2, FADS3, FADS6, FAF1, FAF2, FAHD2A, FAIM, FAM110A, FAM111A, FAM111B,
FAM114A2, FAM117A, FAM117B, FAM120A, FAM120AOS, FAM120B, FAM120C, FAM124A, FAM131A, FAM131C, FAM133B, FAM135A, FAM13B, FAM13C, FAM149A, FAM149B1, FAM151B, FAM161A, FAM161B, FAM162A, FAM167A, FAM168A, FAM168B, FAM169A, FAM171B,
FAM174B, FAM174C, FAM178B, FAM182B, FAM186A, FAM187A, FAM193A, FAM193B, FAM199X, FAM20C, FAM216A, FAM217A, FAM219A, FAM219B, FAM220A, FAM222A, FAM222B, FAM227A, FAM227B, FAM228B, FAM229A, FAM229B, FAM234B, FAM241A, FAM241B,
FAM24B, FAM3A, FAM3B, FAM43A, FAM47E, FAM50A, FAM53A, FAM53B, FAM53C, FAM76A, FAM78A, FAM81A, FAM86B1, FAM89A, FAM8A1, FAM9C, FAN1, FANCA, FANCC, FANCD2, FANCD2OS, FANCE, FANCG, FANCI, FANK1,
FAR1, FAR2, FARP1, FARP2, FARS2, FARSA, FAS, FASTK, FASTKD1, FASTKD3, FASTKD4, FASTKD5, FAT1, FAT4, FBF1, FBL, FBLL1, FBLN1, FBLN7, FBN1, FBN3, FBRS, FBRSL1, FBXL12, FBXL14,
FBXL15, FBXL16, FBXL17, FBXL18, FBXL19, FBXL2, FBXL20, FBXL3, FBXL5, FBXL6, FBXL7, FBXL8, FBXL9P, FBXO10, FBXO11, FBXO15, FBXO17, FBXO2, FBXO21, FBXO22, FBXO24, FBXO30, FBXO31, FBXO33, FBXO34,
FBXO36, FBXO38, FBXO4, FBXO42, FBXO44, FBXO45, FBXO46, FBXO48, FBXO5, FBXO6, FBXO7, FBXO8, FBXO9, FBXW11, FBXW2, FBXW5, FBXW7, FBXW8, FBXW9, FCGRT, FCHO2, FCHSD2, FCRLB, FCSK, FDFT1,
FDX2, FDXR, FEM1A, FEN1, FER, FERMT1, FERMT2, FERMT3, FES, FFAR1, FGD6, FGF11, FGF18, FGF2, FGF20, FGF7, FGF9, FGFR1OP2, FGFR3, FGFR4, FGGY, FHIP2B, FHIT, FHL1, FHOD1,
FHOD3, FIBCD1, FIBP, FICD, FIG4, FIGLA, FIGN, FIGNL1, FILIP1L, FIP1L1, FIRRM, FIS1, FITM2, FIZ1, FJX1, FKBP14, FKBP1A, FKBP1B, FKBP2, FKBP3, FKBP4, FKBP5, FKBP7, FKBP8, FKRP,
FKTN, FLAD1, FLCN, FLI1, FLII, FLNA, FLNB, FLOT1, FLOT2, FLT3LG, FLYWCH1, FMC1, FMN1, FMNL1, FMNL2, FMNL3, FMR1, FN3K, FN3KRP, FNBP1L, FNBP4, FNDC1, FNDC11, FNDC3B, FNDC5,
FNIP2, FNTA, FOS, FOSB, FOSL2, FOXA2, FOXA3, FOXD3, FOXE1, FOXJ1, FOXJ2, FOXJ3, FOXK2, FOXL2NB, FOXM1, FOXO3, FOXO6, FOXP1, FOXP3, FOXR1, FOXRED1, FOXS1, FPGS, FPGT, FRA10AC1,
FRAS1, FRAT1, FREY1, FRG1, FRMD1, FRMD4A, FRMD4B, FRMD5, FRMD6, FRS2, FRS3, FRZB, FSAF1, FSCN1, FSCN2, FSD1, FSD1L, FSIP1, FSIP2, FST, FSTL3, FTCD, FTCDNL1, FTH1, FTL,
FTMT, FTO, FTSJ1, FTSJ3, FUBP1, FUBP3, FUCA2, FURIN, FUS, FUT4, FUT6, FUT8, FUZ, FXN, FXR1, FXYD1, FXYD2, FXYD5, FXYD7, FYCO1, FYN, FYRD1, FYTTD1, FZD2, FZD3,
FZD4, FZD6, FZD8, FZD9, FZR1, G2E3, G3BP1, G3BP2, G6PC3, G6PD, GAA, GAB1, GAB2, GABARAP, GABARAPL1, GABARAPL2, GABBR1, GABPA, GABPB1, GABRB2, GAD1, GADD45G, GADD45GIP1, GADL1, GAK,
GAL3ST1, GAL3ST2, GALE, GALK1, GALK2, GALNS, GALNT1, GALNT10, GALNT11, GALNT13, GALNT14, GALNT16, GALNT2, GALNT3, GALNT6, GALNT8, GALNT9, GALP, GAN, GANAB, GAPVD1, GAREM2, GARIN5A, GARNL3, GARRE1,
GARS1, GAS2, GAS2L1, GATA2, GATA4, GATA5, GATAD1, GATAD2A, GATAD2B, GATC, GATD1, GATD3, GATD3B, GATM, GBP5, GBX1, GCA, GCAT, GCC1, GCC2, GCDH, GCFC2, GCGR, GCH1, GCHFR,
GCK, GCLM, GCN1, GCNT2, GCSAML, GCSH, GDAP1, GDAP2, GDE1, GDF1, GDF15, GDF5, GDI1, GDI2, GDNF, GDPD1, GDPD3, GDPD5, GDPGP1, GEM, GEMIN2, GEMIN4, GEMIN5, GEMIN7, GEMIN8,
GEN1, GET1, GET3, GET4, GFAP, GFER, GFI1, GFI1B, GFM1, GFOD1, GFPT1, GFPT2, GFRA4, GFUS, GFY, GGA1, GGA2, GGA3, GGCT, GGCX, GGH, GGN, GGPS1, GGT1, GGT5,
GHDC, GHITM, GHR, GID4, GID8, GIGYF2, GINS1, GINS2, GINS3, GIPC1, GIPC2, GIPC3, GIPR, GIT1, GIT2, GJB2, GJB3, GJB6, GJC1, GJC2, GK5, GKAP1, GKN2, GLB1L, GLB1L3,
GLCCI1, GLDC, GLE1, GLG1, GLI1, GLI2, GLI3, GLIPR1L1, GLIPR1L2, GLIS2, GLMN, GLMP, GLRB, GLRX3, GLRX5, GLS2, GLT8D1, GLT8D2, GLTP, GLUD1, GLUL, GLYATL1, GLYCTK, GLYR1, GMCL1,
GMDS, GMEB2, GMFB, GMFG, GMIP, GMNN, GMPPA, GMPPB, GMPR, GMPR2, GNA11, GNA13, GNAI1, GNAI2, GNAI3, GNAL, GNAQ, GNAS, GNAZ, GNB1, GNB2, GNB3, GNB4, GNE, GNG10,
GNG13, GNG3, GNGT2, GNL1, GNL2, GNMT, GNPAT, GNPDA1, GNPNAT1, GNS, GOLGA2, GOLGA3, GOLGA4, GOLGA7, GOLGA7B, GOLGA8A, GOLGA8B, GOLGB1, GOLIM4, GOLM2, GOLPH3, GOLT1A, GON4L, GON7, GOPC,
GORAB, GORASP1, GORASP2, GOSR2, GP6, GPAA1, GPALPP1, GPAM, GPANK1, GPAT4, GPATCH11, GPATCH2L, GPATCH3, GPATCH8, GPBAR1, GPBP1, GPC1, GPC2, GPCPD1, GPD1, GPD2, GPER1, GPHN, GPHRA, GPI,
GPM6A, GPN1, GPN2, GPN3, GPR107, GPR108, GPR12, GPR135, GPR137, GPR137B, GPR137C, GPR146, GPR153, GPR157, GPR158, GPR160, GPR161, GPR162, GPR180, GPR21, GPR3, GPR35, GPR37, GPR37L1, GPR39
